Organism: Homo sapiens
Source: miEAA, GO Annotations indirect mature

microRNAs (26):
- hsa-miR-603
- hsa-miR-6748-3p
- hsa-miR-1294
- hsa-miR-4801
- hsa-miR-6865-5p
- hsa-miR-6815-5p
- hsa-miR-6818-3p
- hsa-miR-4684-5p
- hsa-miR-5699-3p
- hsa-miR-377-5p
- hsa-miR-362-3p
- hsa-miR-16-5p
- hsa-miR-4731-3p
- hsa-miR-3941
- hsa-miR-6895-3p
- hsa-miR-7854-3p
- hsa-miR-4421
- hsa-miR-21-5p
- hsa-miR-432-5p
- hsa-miR-329-3p
- hsa-miR-6134
- hsa-miR-8485
- hsa-miR-103a-3p
- hsa-miR-4710
- hsa-miR-593-3p
- hsa-miR-125a-3p

microRNA set: regulation of membrane depolarization during action potential (GO:0098902)
